Organism: Bos taurus
Source: Gene Ontology annotations
Aspect: biological process
Evidence codes: IBA biological aspect of ancestor; IEA electronic annotation; ISS sequence or structural similarity

Genes annotated directly (3):
- DXO: involved in, IBA; ISS
- NUDT12 (nudix hydrolase 12): involved in, IEA; ISS
- NUDT16 (nudix hydrolase 16): involved in, IEA; ISS

GO term: NAD-cap decapping
Cleavage of the 5'-NAD-cap of an RNA. The NAD-cap is present at the 5'-end of some RNAs in both bacetria and eukaryotes. While it promotes RNA stability in bacteria, it promotes RNA decay in eukaryotes.
Identifier: GO:0110155
Parent terms: is a RNA decapping
